oligodendroglia
Homo sapiens, Harmonizome dataset TISSUES Text-mining Tissue Protein Expression Evidence Scores

Neuroglia consisting of cells similar to but smaller than astrocytes, found in the central nervous system and associated with the formation of myelin. (BRENDA Tissue and Enzyme Source Ontology, BTO_0000770)

Set type: tissue
Association: protein-tissue associations from automated text-mining of biomedical literature
Measurement: association by text-mining

Genes (747):
MBP, OLIG2, GALC, CNP, MAG, PLP1, OLIG1, MOG, GFAP, NES, RTN4, SOX10, IDH1, NKX2-2, FGF2, OMG, RBFOX3, RTN4R, ASPA, QKI, TPPP, GJC2, PDGFRA, CNTF, CLDN11,
CA2, SHH, GLUL, GAL3ST1, LINGO1, GJB1, MAPT, TNR, MAP2, CASP3, CNTNAP1, ASCL1, FYN, MOBP, GJC3, NRG1, AIF1, TF, NTF3, HNRNPA2B1, CRYAB, BDNF, IGF1, CFH, UGT8,
TP53, DCX, OPALIN, IDH2, NGF, ENO2, MYT1, SOX2, ERMN, GPR17, SYP, NFASC, MAL, ABCA2, TNF, CSPG4, ARSA, SLC1A2, GJA1, PHLDB1, NCAM1, CCDC26, NOG, EDA, NKX6-2,
MGMT, NGFR, FGF1, SLC1A3, HES5, FTL, PTPRZ1, FTH1, FABP7, ID4, NOTCH1, GJB6, MARCHF7, MAP1B, B3GAT1, TNC, S1PR5, FN1, PLLP, CKAP2, DNTT, PAX6, SOX1, HNRNPDL, AKT1,
NTN1, BMP4, HNRNPC, GJD2, GRIA4, ID2, ERBB4, AQP4, PROM1, INA, NCAN, SOX8, PTEN, FGFR1, CREB1, KCNA2, CD68, FUBP1, S100B, EGFR, IL1B, NEUROG2, RAB31, CD4, RANGRF,
MBTPS1, TUBG1, GLB1, BEX3, HLA-B, OLIG3, ERBB3, BCAN, MAP4, SEMA4D, IFNB1, BEAN1, ENPP2, HDAC9, TNFRSF19, TH, RAB40C, RTEL1, VCAN, SEMA3A, FGFR2, NF1, BAX, JUN, RICTOR,
TFRC, CDKN2A, C10orf88, SOX6, PCNA, SEMA6A, CDK5, RAB40A, JAG1, EMP3, APOD, MPZ, GDNF, APP, DNMT3B, GJC1, PNMA8A, SIRT2, DES, DOP1A, FGFR3, TSPAN2, TNFRSF1A, SOD2, CHAT,
MYT1L, COX8A, BMP2, SOX9, SMPD2, PMP22, GRIK4, MRAP, TGFB1, CXCR2, NEFH, TRNAU1AP, DDX54, MXD4, NTF4, KCNJ10, EIF2B5, HNRNPF, GSTA4, EMG1, NEFM, KLK6, GSTA3, CDK2, GSTA2,
MAL2, GSTA1, POU3F1, CDKN1B, ABCA8, PLAU, BCL2L1, CD44, GAP43, MTOR, NDUFB11, HMOX1, GAS6, CDKN1C, MIB1, TUBA1A, CNTN1, ABCD1, HSPA8, HSPA4, PLXNA4, DPYSL4, TCF7L2, ZBTB45, C5,
PTGDS, PTPN11, PDGFB, S1PR1, PRF1, GJB2, CALB1, P2RX7, CASP8, HTATIP2, FA2H, NEUROD1, IMPA2, RTN4RL2, CLDND1, HDAC2, STAT3, REST, IL6, HDAC1, THY1, DPYSL2, AXL, POU3F3, INS,
CARD17P, FOS, CXCL1, ANK3, GRIA1, FUT4, TYROBP, NFIA, DGKI, PARP1, CCND1, ATRN, SRY, LRIG2, RAB40B, MAPK8, RTN4RL1, CDK4, DPYSL3, ABCD3, NEUROG1, NT5E, HNRNPA1, SNCA, S1PR3,
TNFRSF1B, DLX1, NEFL, LIFR, GSN, YY1, PSEN1, EIF2S1, PLXNB3, MYRF, SQSTM1, HSPD1, GAD2, CNR1, ABCD2, PTPRD, PTPN12, ITGAM, SPOCK1, PRPF39, IRF1, GRIA2, EIF2AK3, SUSD4, GAD1,
PLA2G4C, SOX17, CAT, ATAD3B, NEUROD4, DDR1, HMGCS1, EFNB3, C9orf72, RTN1, NDRG1, FASLG, HIF1A, PVALB, ADORA2A, DPYSL5, RTN2, LAMA2, PSPN, DAG1, TCF7, CALB2, TARDBP, SOX13, CKB,
GRIK1, UNC5A, TMSB4X, RAC3, SULF1, SYNJ1, CA4, EIF2B2, CXCL12, RAC1, DCC, SLC11A2, PPARG, SMPD1, SLC8A2, CD34, KCNA1, NKX2-1, TLR4, PRNP, CXCL10, KLHL2, SSBP2, IL36B, MAP6,
TALDO1, GAMT, TERT, LTA, POU3F4, RAB3A, ZNF24, ELOVL7, KIAA1549, LYN, NFIC, NFIX, HOXA2, TSPO, TGIF1, TJP1, CASP9, SRC, PTN, RAB35, MARCKS, ITM2B, PPARD, GALR2, PACRG,
RD3, TNFRSF9, GALNT13, TUB, SEBOX, PPP1R15A, NSFL1C, LAMB2, IL2, STAT1, GRN, APOE, SEMA6D, SLC25A20, SLC25A12, DICER1, DAB1, C1QBP, DNAH8, HSP90AA1, DUSP15, DGKA, SOX11, ARHGAP35, BLOC1S3,
GRM3, NDUFAB1, FNIP2, ADGRA1, ANOS1, NRTN, MDM2, MSI1, GRIN3A, CTSA, CDKN2B, NANOG, HRC, TNFSF10, ATRX, AIFM1, MYCBP, VAMP3, CNTN2, GLI1, HEPH, ALDH1L1, CALM1, CALM3, CALM2,
S1PR4, MOGS, YKT6, MMP9, BLOC1S5, HOXD1, SNX6, PLXNC1, MICAL1, ERBB2, ATF4, ELAVL3, HDAC6, MC1R, MED31, NR2F1, DISC1, PDGFA, CCND2, SOX5, RYK, CYTL1, APPL1, PHF1, TLR2,
GBP1, TAMALIN, AFM, PTGS2, TCF19, PPARA, TAP1, TNS1, SOCS1, CADM3, SEMA3F, SOX4, STK40, P2RY10, CCL2, PRDX4, KCNA6, SLC17A7, IGFBP6, PDGFRB, SLC44A2, PARVG, HSP90B1, PIP4K2A, SPRR1A,
PTCH1, ALG9, HEPACAM, BMP7, BYSL, HSP90AB1, TCF4, TICAM2, HBEGF, CD46, MECP2, RGCC, HSPB1, IFITM3, SQOR, GALR1, PEBP1, TMPRSS5, LRRK2, RTN3, CD9, PTPRS, PRDX1, PLA2G10, ADAM12,
WNT3A, NPC1, HGFAC, CACNG7, SLC16A1, XBP1, GPX1, CASR, SMO, IGFBP2, ZNF296, LDLR, WDR1, PSAP, NOTCH2NLA, AOPEP, PIK3C3, MDK, NOTCH2, LHX6, MAST3, PNISR, DECR1, GRIP1, FOXJ3,
MPDZ, ISL1, FGF16, LMNB1, SDC3, OVCA2, UHMK1, RBPJ, PPM1H, POU3F2, DCHS1, RPL18, PRX, RNF135, PLXNA2, ACAP2, SCAF11, KCNH6, RELN, DMBT1, GALNT15, GRM5, ARSD, BEX2, VPS54,
MAPK1, TBC1D10A, KLF11, IGFBP1, EZH2, CDC42, GRIN2C, CTDSP1, SYN1, VIM, PDE4A, ITGB4, SNCB, G3BP2, KCNA4, EPOR, GPX5, BCS1L, IGF1R, KLF10, ITGB8, CDH2, GSK3B, BEX1, CTTNBP2,
MET, GPX4, ITGB6, ERVW-1, ACHE, ANXA5, SRI, TXNRD2, MMP12, NR3C1, NRG3, TP73, PPP2R2C, CXCR4, ATOH8, ARSL, OPRM1, AGER, GRIK5, TNFRSF21, ITGB7, CDKN1A, SKOR2, EMX1, POLR3A,
MAPK3, XIAP, LGALS3, GRIA3, ESR1, HYCC1, MMP2, ALB, ATF5, CD200R1, NRG2, SIN3B, NADSYN1, SLC1A1, HMGCR, SGK1, IL17A, ENPP6, HSF5, SDF2, NTN3, SERPINA3, JAK2, OTX1, LSM10,
HSD3B1, CDH20, TECTA, RBFOX1, ZFYVE9, WNK2, ZFYVE27, KLF4, CAV1, FOXJ1, CITED4, ACP2, EPB41L2, EPGN, NRP1, FOXG1, KLK8, FGF8, PDE12, NUP107, ZNF185, RAB3C, NDUFB9, SIGLEC10, GDI2,
TNFRSF14, RAB3B, HLA-DQB3, NECTIN1, STAB2, FZD1, RAP2B, RAB1B, SAR1A, ARF3, SFRP1, PI3, PDIA3, DLG1, WNT1, CCND3, EPB41, CXCL5, CDSN, ATIC, LGALS1, CD55, RAB11A, ATAD3A, CSE1L,
MMP14, MIR137, SLC23A1, NOS2, SWAP70, CP, ACSS2, CXCL3, ABHD14A, MTDH, ADAMTS3, ADAMTS1, FXN, ADAMTS5, SMUG1, AGO2, ADAMTS4, SRSF1, FDX1, FLT3, EHHADH, MAP2K1, FECH, TBXA2R, CNTN5,
CR1, CALCA, ANPEP, ACO2, PAK1, GSTT4, GSTT1, TAC1, ACTB, ACTG1, IL3, CXCL2, EDNRB, ANXA1, SYNE3, TIMP3, FGF9, MGAT5B, CHMP3, YBX3, CNTN6, HMGB1, ENTPD5, MAPK14, SEMA4F,
PLA2G2A, TCF12, ACOX1, VLDLR, HDAC11, TLR3, STMN2, KCNH1, TCF3, GPR65, TMEM106B, RCOR1, KLHL1, ITGB2, PTPRG, BNIP3L, STX6, SP1, LILRA6, KIF1B, DHRS9, KCNJ16
